Organism: Homo sapiens
Source: miEAA, miRTarBase mature

microRNAs (63):
- hsa-miR-1228-3p
- hsa-miR-1249-5p
- hsa-miR-1253
- hsa-miR-142-5p
- hsa-miR-1827
- hsa-miR-1910-3p
- hsa-miR-2467-3p
- hsa-miR-3154
- hsa-miR-3175
- hsa-miR-3179
- hsa-miR-340-5p
- hsa-miR-34b-3p
- hsa-miR-3612
- hsa-miR-3613-3p
- hsa-miR-3614-5p
- hsa-miR-3667-3p
- hsa-miR-377-5p
- hsa-miR-3929
- hsa-miR-4251
- hsa-miR-4254
- hsa-miR-4257
- hsa-miR-4287
- hsa-miR-4308
- hsa-miR-4443
- hsa-miR-4469
- hsa-miR-4478
- hsa-miR-4510
- hsa-miR-455-3p
- hsa-miR-4635
- hsa-miR-4668-5p
- hsa-miR-4685-3p
- hsa-miR-4778-3p
- hsa-miR-4779
- hsa-miR-488-3p
- hsa-miR-504-5p
- hsa-miR-5088-3p
- hsa-miR-5590-3p
- hsa-miR-6086
- hsa-miR-6127
- hsa-miR-6129
- hsa-miR-6130
- hsa-miR-6133
- hsa-miR-6499-3p
- hsa-miR-650
- hsa-miR-6500-3p
- hsa-miR-6511a-5p
- hsa-miR-6516-5p
- hsa-miR-6731-5p
- hsa-miR-6732-3p
- hsa-miR-6760-5p
- hsa-miR-6770-5p
- hsa-miR-6780a-3p
- hsa-miR-6796-3p
- hsa-miR-6797-5p
- hsa-miR-6807-5p
- hsa-miR-6867-3p
- hsa-miR-6881-3p
- hsa-miR-6884-5p
- hsa-miR-7111-3p
- hsa-miR-7113-3p
- hsa-miR-8085
- hsa-miR-873-3p
- hsa-miR-877-3p

microRNA set: ZNF619
